# MP_ABNORMAL_INTERDIGITAL_CELL_DEATH

Organism: Mus musculus
Source: MSigDB 2026.2.Mm, Mammalian Phenotype Ontology

change in the expected number of cells undergoing programmed cell death (apoptosis) in the autopod during development, precluding the sculpting of normal digits

Members (5):
- Fbn2 (fibrillin 2)
- Sfrp2 (secreted frizzled-related protein 2)
- Fras1 (Fraser extracellular matrix complex subunit 1)
- Smoc1 (SPARC related modular calcium binding 1)
- Bhlha9 (basic helix-loop-helix family, member a9)

Exact source: MP:0009874
